metanephric nephron tubule morphogenesis
Macaca mulatta, Gene Ontology annotations

The process in which the anatomical structures of a metanephric nephron tubule are generated and organized. A metanephric nephron tubule is an epithelial tube that is part of the metanephric nephron, the functional part of the metanephros.

Identifier: GO:0072282
Parent terms: is a nephron tubule morphogenesis; is a metanephric tubule morphogenesis; part of metanephric nephron tubule development; part of metanephric nephron morphogenesis
Child terms with annotated genes: metanephric distal tubule morphogenesis (1); metanephric nephron tubule formation (1)
Aspect: biological process
Evidence codes: IEA electronic annotation

Genes annotated directly (3):
- HES1 (hes family bHLH transcription factor 1): involved in, IEA
- HES5 (hes family bHLH transcription factor 5): involved in, IEA
- LGR4 (leucine rich repeat containing G protein-coupled receptor 4): involved in, IEA

Further genes annotated to more specific terms (2):
PKD1, SOX9
